Drugs and their targets in the Therapeutic Target Database (DSigDB)
Organism: Homo sapiens
Each line gives the genes, then the name.

inhibitor of REN -> CHEMBL216386
inhibitor of REN -> CHEMBL1276497
inhibitor of REN -> AGN-PC-047HKC
inhibitor of REN -> N-Methyl-N-(Methylbenzyl)formamide
inhibitor of REN -> AGN-PC-073QF2
inhibitor of REN -> AGN-PC-002LXM
inhibitor of REN -> CHEMBL384760
inhibitor of REN -> 1-Hydroxy-2-Amino-3-Cyclohexylpropane
inhibitor of RET -> CHEMBL591696
inhibitor of RET -> CEP-751
inhibitor of RET -> CHEMBL103307
drug s of RET, KDR, KIT -> Regorafenib
inhibitor of RHO -> hexadecanal
activator of RHO -> retinol
inhibitor of RHO -> Heptyl 1-thiohexopyranoside
inhibitor of RHO -> Palmitic acid-16,16,16-d3
inhibitor of RHO -> NSC88915
inhibitor of RHO -> N-Acetyl-DL-methionine
inhibitor of RHO -> Heptane-1,2,3-triol
inhibitor of RHO, CYTB -> B-2-OCTYLGLUCOSIDE
inhibitor of RHO, DHODH, MAOB -> Lauramine oxide
inhibitor of ROCK1 -> N-(p-Fluorophenyl)adenine
inhibitor of ROCK1; drug s of ROCK1 -> Rho Kinase Inhibitor
inhibitor of ROCK1 -> Fasudil
inhibitor of ROCK1; drug s of ROCK1 -> Quinacrine, Dihydrochloride
inhibitor of RORA -> cholesterol
inhibitor of RORA -> Cholesterol sulfate
inhibitor of RPS6KB1, CDK1 -> PHA-767491
inhibitor of RPS6KB1, GSK3B -> SB 415286
inhibitor of RRM2; drug s of RRM2 -> Xcytrin (TN)
inhibitor of RXRA -> Tributyltin
inhibitor of RXRA, NR1I3 -> 3,20-Pregnanedione
inhibitor of RXRA, PPARG -> GW9662
inhibitor of RXRA, RXRG, NR1H4 -> AGN-34
inhibitor of RYR1, RYR3, RYR2 -> CHEMBL282089
antagonist of RYR1, RYR3, RYR2; drug s of RYR1, RYR3, RYR2 -> dantrolene
inhibitor of RYR1, RYR3, RYR2 -> CHEMBL28261
inhibitor of RYR1, RYR3, RYR2 -> CHEMBL432278
inhibitor of RYR1, RYR3, RYR2 -> CHEMBL435162
inhibitor of RYR1, RYR3, RYR2 -> CHEMBL435362
